synaptonemal complex assembly (GO:0007130)
Caenorhabditis elegans, WormEnrichr library GO Biological Process GeneRIF

Set type: genes linked to the term through PubMed papers that mention both

Genes (15):
air-2, coh-3, coh-4, csn-5, fkb-6, gsp-2, htp-1, htp-2, htp-3, lab-1, mrg-1, spd-3, syp-2, syp-3, syp-4
